# regulation of protein catabolic process (GO:0042176)

Organism: Caenorhabditis elegans
Source: WormEnrichr library GO Biological Process AutoRIF
Set type: genes linked to the term through PubMed papers that mention both

Genes (78):
- aak-2 (5'-AMP-activated protein kinase catalytic subunit alpha-2)
- act-2 (Actin-2)
- age-1 (Phosphatidylinositol 3-kinase age-1)
- akt-1 (Serine/threonine-protein kinase akt-1)
- alkb-8 (Fe2OG dioxygenase domain-containing protein)
- anmt-1 (Nicotinamide N-methyltransferase)
- bli-1 (Cuticle collagen bli-1)
- catp-6 (Cation-transporting ATPase 13A3;Cation-transporting P-type ATPase N-terminal domain-containing protein;putative cation-transporting ATPase catp-6)
- ceh-18 (Homeobox protein ceh-18;POU domain protein)
- clec-160 (C-type lectin domain-containing protein 160)
- cnc-2 (CaeNaCin (Caenorhabditis bacteriocin))
- daf-14 (Smad-related protein daf-14)
- daf-15 (Raptor N-terminal CASPase-like domain-containing protein)
- daf-16 (Forkhead box protein O)
- daf-2 (Insulin-like receptor subunit beta;Protein kinase domain-containing protein;receptor protein-tyrosine kinase)
- daf-28 (uncharacterized protein)
- daf-3 (Smad protein daf-3)
- daf-5 (Ski protein homolog)
- daf-7 (Dauer larva development regulatory growth factor daf-7)
- daf-8 (Smad protein daf-8)
- dat-1 (Sodium-dependent dopamine transporter)
- djr-1.1 (Glutathione-independent glyoxalase DJR-1.1)
- dlk-1 (Mitogen-activated protein kinase kinase kinase dlk-1)
- dop-1 (Dopamine receptor 1)
- egl-43 (Zinc finger protein egl-43)
- egl-45 (Eukaryotic translation initiation factor 3 subunit A)
- elt-2 (Transcription factor elt-2)
- flr-4 (Serine/threonine-protein kinase flr-4)
- gld-1 (Female germline-specific tumor suppressor gld-1)
- glh-1 (ATP-dependent RNA helicase glh-1)
- glo-3 (Gut granule LOss)
- hbl-1 (C2H2-type domain-containing protein;Hunchback-like protein)
- hlh-30 (Helix-loop-helix protein 30)
- hsp-16.2 (Heat shock protein hsp-16.2;SHSP domain-containing protein)
- htp-3 (HORMA domain-containing protein)
- hus-1 (Checkpoint protein)
- idhg-1 (Isocitrate dehydrogenase)
- ifb-1 (Intermediate filament protein ifb-1)
- ifg-1 (MIF4G domain-containing protein)
- ins-1 (Insulin-like peptide INSL5)
- ins-17 (Insulin-like peptide 17)
- ins-18 (INSulin related)
- ins-4 (putative insulin-like peptide beta-type 1)
- ins-6 (putative insulin-like peptide beta-type 5)
- ins-7 (Insulin-like peptide 7;putative insulin-like peptide beta-type 4)
- ist-1 (IRS-type PTB domain-containing protein)
- lag-2 (Protein lag-2)
- lig-4 (DNA ligase IV)
- lin-3 (EGF-like domain-containing protein;Protein lin-3)
- lin-41 (Protein lin-41)
- mec-4 (Degenerin mec-4)
- mek-1 (Dual specificity mitogen-activated protein kinase kinase mek-1)
- mes-1 (Protein mes-1)
- mev-1 (Succinate dehydrogenase cytochrome b560 subunit, mitochondrial)
- mlt-7 (Peroxidase mlt-7 light chain)
- nhr-1 (Nuclear hormone receptor family member nhr-1;Nuclear receptor domain-containing protein)
- nhr-25 (Nuclear hormone receptor family member nhr-25)
- nhr-67 (Nuclear hormone receptor family member nhr-67)
- nhr-8 (Nuclear hormone receptor family member nhr-8)
- nlp-30 (QWGYGGY-amide)
- nprl-2 (Nitrogen permease regulator 2)
- pdr-1 (E3 ubiquitin-protein ligase parkin;RBR-type E3 ubiquitin transferase;Ubiquitin-like domain-containing protein)
- rho-1 (Ras-like GTP-binding protein rhoA)
- rict-1 (RICTOR_N domain-containing protein;Rapamycin-insensitive companion of mTOR domain-containing protein)
- rpt-6 (26S proteasome regulatory subunit 8)
- set-1 (Histone-lysine N-methyltransferase set-1;SET domain-containing protein)
- set-16 (PHD-type domain-containing protein)
- set-2 (Histone-lysine N-methyltransferase set-2)
- sgo-1 (Shugoshin)
- skn-1 (BZIP domain-containing protein;Protein skinhead-1)
- smc-3 (Structural maintenance of chromosomes protein 3)
- smo-1 (Small ubiquitin-related modifier)
- sod-3 (Superoxide dismutase)
- ssu-1 (Sulfotransferase ssu-1)
- sup-26 (RRM domain-containing protein)
- ulp-1 (Sentrin-specific protease)
- unc-13 (Phorbol ester/diacylglycerol-binding protein unc-13;Protein kinase C)
- unc-3 (Transcription factor unc-3)
